microRNA set: rhombomere development (GO:0021546)
Species: Mus musculus
Database: miEAA, GO Annotations indirect mature

microRNAs (9):
mmu-miR-129-5p, mmu-miR-30a-5p, mmu-miR-30b-5p, mmu-miR-30c-5p, mmu-miR-30d-5p, mmu-miR-30e-5p, mmu-miR-384-5p, mmu-miR-547-3p, mmu-miR-760-5p
